Organism: Drosophila melanogaster
Source: FlyEnrichr
Each entry lists genes predicted for the term from their co-expression with genes already linked to it.

pav, Nup154, emb, feo, PCNA, Klp61F (ADP transport (GO:0015866))
Prp40 (C-terminal protein methylation (GO:0006481))
Ran, BubR1, His2Av, cos, FLASH (CTP biosynthetic process (GO:0006241))
CoRest, Chro, Prp40 (DNA amplification (GO:0006277))
Ran, polo (DNA damage checkpoint (GO:0000077))
Chro, pzg, nito, CoRest, Cap-D2, Prp40, BubR1 (DNA demethylation (GO:0080111))
Src42A (GTP biosynthetic process (GO:0006183))
Sec6, sax, vimar, Ssu72, cpa, drk, Arp3, Rae1 (Golgi to plasma membrane transport (GO:0006893))
BubR1, Lam (L-serine biosynthetic process (GO:0006564))
BubR1, Lam (L-serine catabolic process (GO:0006565))
BubR1, Lam (L-serine metabolic process (GO:0006563))
BubR1, ball (N-terminal peptidyl-methionine acetylation (GO:0017196))
BubR1, ball (N-terminal peptidyl-serine acetylation (GO:0017198))
BubR1, pav, ball, Slbp, Nup154 (N-terminal protein amino acid acetylation (GO:0006474))
su(f), cos, Brf, arm, Sec6 (N-terminal protein amino acid modification (GO:0031365))
Lam, pzg, HmgD, Wnt5, Cap-D2, Chro, Prp40 (Notch signaling pathway (GO:0007219))
Wnt5, Acn, pod1, Src42A, tara, Ada2a, Brf (R7 cell development (GO:0045467))
Tollo, jumu, Wnt5, Ino80, pzg, Cap-D2 (R7 cell differentiation (GO:0045466))
BubR1, CoRest (RNA export from nucleus (GO:0006405))
CtBP, alpha-Cat, chm (Rab protein signal transduction (GO:0032482))
Ge-1, BubR1, Spc105R, emb (Rac protein signal transduction (GO:0016601))
ADD1, Akap200, lolal, Dd (Rap protein signal transduction (GO:0032486))
dx (activation of MAPKK activity (GO:0000186))
cos, su(f), Brf, Git, CycY, kuz, pod1, Src42A (adenosine receptor signaling pathway (GO:0001973))
Lam, Vang, Akap200, Ge-1, Src42A, sqd, Spc105R, BubR1 (adherens junction maintenance (GO:0034334))
BubR1, pins, sti (apical junction assembly (GO:0043297))
Wnt5, Src42A, psq, disp, pod1, kug (apical protein localization (GO:0045176))
PolG1, Nup154, krimp, BubR1 (arginine transport (GO:0015809))
cos, Src42A, Git, Brf, Dark, vimar (asparagine biosynthetic process (GO:0006529))
cos, Src42A, Git, Brf, Dark, vimar (asparagine metabolic process (GO:0006528))
Akap200, Ge-1, Vang, Src42A, vimar (border follicle cell migration (GO:0007298))
Elp3, pzg, rumi, pon (branched-chain amino acid biosynthetic process (GO:0009082))
Elp3, pzg, rumi, pon (branched-chain amino acid catabolic process (GO:0009083))
hay (carbohydrate catabolic process (GO:0016052))
Bub3, Caf1-55, CoRest, His2Av, Uba2, Prp40, HDAC1 (cell cycle arrest (GO:0007050))
pzg, Cap-D2, nito, Chro, CoRest, Prp40, Ino80 (cell cycle phase transition (GO:0044770))
Wnt5, Lam, Spc105R, Vang (cell morphogenesis involved in differentiation (GO:0000904))
HmgD, cg, Wnt5, Pabp2 (cellular protein localization (GO:0034613))
mus101, dx, nito, Sas-4, jub, Cenp-C, hang (cellular response to hypoxia (GO:0071456))
pds5 (cellular response to starvation (GO:0009267))

Collection: GO Biological Process GeneRIF Predicted zscore
